DNA repair (GO:0006281)
Caenorhabditis elegans, WormEnrichr library GO Biological Process AutoRIF

Set type: genes linked to the term through PubMed papers that mention both

Genes (44):
- dog-1 (Helicase ATP-binding domain-containing protein)
- gen-1 (GEN1 Holliday junction resolvase homolog)
- htp-3 (HORMA domain-containing protein)
- elt-2 (Transcription factor elt-2)
- apn-1 (Apurinic-apyrimidinic endonuclease)
- fcd-2 (FANCD2)
- slx-1 (Structure-specific endonuclease subunit SLX1 homolog)
- xpa-1 (XPA C-terminal domain-containing protein)
- smc-3 (Structural maintenance of chromosomes protein 3)
- R01H2.2 (Peptidase S1 domain-containing protein)
- mpk-1 (Mitogen-activated protein kinase mpk-1)
- set-1 (Histone-lysine N-methyltransferase set-1;SET domain-containing protein)
- xpf-1 (DNA repair endonuclease XPF)
- brd-1 (BRCA1-associated RING domain protein 1)
- cosa-1 (Cyclin N-terminal domain-containing protein)
- csb-1 (DNA repair and recombination protein RAD54-like)
- set-2 (Histone-lysine N-methyltransferase set-2)
- cku-80 (ATP-dependent DNA helicase II subunit 2;Ku C-terminal domain-containing protein;Ku_PK_bind domain-containing protein)
- smo-1 (Small ubiquitin-related modifier)
- rad-51 (DNA repair protein RAD51 homolog)
- pmk-1 (Mitogen-activated protein kinase pmk-1)
- daf-16 (Forkhead box protein O)
- dpy-27 (Chromosome condensation protein dpy-27)
- sgo-1 (Shugoshin)
- syp-3 (Synaptonemal complex protein 3)
- nth-1 (Endonuclease III homolog)
- him-6 (RecQ-like DNA helicase blm-1)
- exo-1 (Exonuclease 1)
- mus-81 (Crossover junction endonuclease MUS81)
- fan-1 (Fanconi-associated nuclease;Fanconi-associated nuclease 1 homolog)
- lig-4 (DNA ligase IV)
- brc-2 (DNA repair protein brc-2)
- atz-1 (Protein atz-1)
- brc-1 (Breast cancer type 1 susceptibility protein homolog;RING-type E3 ubiquitin transferase BRCA1)
- hus-1 (Checkpoint protein)
- smc-4 (Structural maintenance of chromosomes protein 4)
- exo-3 (DNA-(apurinic or apyrimidinic site) endonuclease;exodeoxyribonuclease III)
- mrt-1 (5' exonuclease Apollo)
- brap-2 (BRCA1-associated protein homolog 2)
- lys-4 (LYSozyme)
- skn-1 (BZIP domain-containing protein;Protein skinhead-1)
- ung-1 (Uracil-DNA glycosylase)
- wrn-1 (ATP-dependent helicase wrn-1)
- xpc-1 (XPC (Xeroderma Pigmentosum group C) DNA repair gene homolog)
